Organism: Homo sapiens
Source: Harmonizome dataset GO Biological Process Annotations
Set type: biological process
Association: gene-biological process associations from curated gene annotations
Measurement: association by literature curation

Genes (36):
- BCL3 (BCL3 transcription coactivator)
- CD274 (CD274 molecule)
- CD34 (CD34 molecule)
- CD46 (CD46 molecule)
- CD83 (CD83 molecule)
- DLL1 (delta like canonical Notch ligand 1)
- EPX (eosinophil peroxidase)
- FCER1G (Fc epsilon receptor Ig)
- FOXP3 (forkhead box P3)
- HSPD1 (heat shock protein family D (Hsp60) member 1)
- IDO1 (indoleamine 2,3-dioxygenase 1)
- IL12B (interleukin 12B)
- IL20RB (interleukin 20 receptor subunit beta)
- IL21 (interleukin 21)
- IL23A (interleukin 23 subunit alpha)
- IL23R (interleukin 23 receptor)
- IL4 (interleukin 4)
- IRF4 (interferon regulatory factor 4)
- JAK3 (Janus kinase 3)
- LILRB1 (leukocyte immunoglobulin like receptor B1)
- NOD2 (nucleotide binding oligomerization domain containing 2)
- PDCD1LG2 (programmed cell death 1 ligand 2)
- PRG2 (proteoglycan 2, pro eosinophil major basic protein)
- PRKCZ (protein kinase C zeta)
- PYCARD (PYD and CARD domain containing)
- SASH3 (SAM and SH3 domain containing 3)
- TIGIT (T cell immunoreceptor with Ig and ITIM domains)
- TLR2 (toll like receptor 2)
- TLR4 (toll like receptor 4)
- TLR9 (toll like receptor 9)
- TNFRSF21 (TNF receptor superfamily member 21)
- TNFRSF9 (TNF receptor superfamily member 9)
- TNFSF4 (TNF superfamily member 4)
- TRIB2 (tribbles pseudokinase 2)
- TUSC2 (tumor suppressor 2, mitochondrial calcium regulator)
- XCL1 (X-C motif chemokine ligand 1)

Gene set: regulation of interleukin-10 production
Any process that modulates the frequency, rate, or extent of interleukin-10 production. (Gene Ontology, GO_0032653)
Link: http://amigo.geneontology.org/amigo/term/GO:0032653
